# N-acetyldopamine

Organism: Homo sapiens
Source: Probes & Drugs

Targets (12):
- ALDH1A1 (aldehyde dehydrogenase 1 family member A1): biochemical pActivity 4.55
- BLM (BLM RecQ like helicase): biochemical pActivity 6.0
- CHRM1 (cholinergic receptor muscarinic 1): biochemical pActivity 4.75
- FBXO3 (F-box protein 3): biochemical pActivity 5.0
- HIF1A (hypoxia inducible factor 1 subunit alpha): biochemical pActivity 4.9
- HPGD (15-hydroxyprostaglandin dehydrogenase): biochemical pActivity 4.4
- HSD17B10 (hydroxysteroid 17-beta dehydrogenase 10): biochemical pActivity 5.7
- KDM4E (lysine demethylase 4E): biochemical pActivity 4.75
- LEF: biochemical pActivity 4.5
- LMNA (lamin A/C): biochemical pActivity 5.25
- MAPT (microtubule associated protein tau): biochemical pActivity 4.85
- PTGS1 (prostaglandin-endoperoxide synthase 1): biochemical pActivity 4.72
